Organism: Homo sapiens
Source: MSigDB 2026.2.Hs, BioCarta pathways

Members (17):
- AP2A1 (adaptor related protein complex 2 subunit alpha 1)
- AP2M1 (adaptor related protein complex 2 subunit mu 1)
- CALM1 (calmodulin 1)
- CALM2 (calmodulin 2)
- CALM3 (calmodulin 3)
- DNM1 (dynamin 1)
- EPN1 (epsin 1)
- EPS15 (epidermal growth factor receptor pathway substrate 15)
- NME1 (NME/NM23 nucleoside diphosphate kinase 1)
- NME1-NME2 (NME1-NME2 readthrough)
- NME2 (NME/NM23 nucleoside diphosphate kinase 2)
- PICALM (phosphatidylinositol binding clathrin assembly protein)
- PPP3CA (protein phosphatase 3 catalytic subunit alpha)
- PPP3CB (protein phosphatase 3 catalytic subunit beta)
- PPP3CC (protein phosphatase 3 catalytic subunit gamma)
- SYNJ1 (synaptojanin 1)
- SYNJ2 (synaptojanin 2)

Gene list: BIOCARTA_NDKDYNAMIN_PATHWAY
Endocytotic role of NDK, Phosphins and Dynamin. Reliable neurotransmitter release requires the presence of sufficent numbers of synaptic vesicles. The process of synaptic vesicle endocytosis (SVE) is coordinated by a group of proteins called dephosphins. The current set of seven known dephosphins are nerve treminal proteins with little or no structural hoimology but satisfy two essential criteria: they are essential for SVE and they are rapidly and coordinately dephosphorlyated in response to a calcium influx through voltage-dependent calicium channels. The calicium signal is mediated by calmodulin (CaM) and calcineurin. Each dephosphin plays an essential role in overlapping phases or segments of the cycle. The four phases of SVE are nucleation, invagination, fission and uncoating. In this diagram the internalization of the vesicle is the uncoating step. In order to illustrate the complexity of this process the initial display of the protein is labelled with a name and a number. This number is then used at the decloaking or uncoating step to show the release and seperation of the various factors. Each step in the process has a different set of complex components. The components are shown in highlighted boxes above. The nucleation phase initiates with the activation of CaM/Calcineurin and the subsequent dephosphorylation of AP180. AP180 and clathrin are then recruited to the membrane by AP2 and PtdIns(4,5)P2 (comma shaped molecule in the diagram). Nucleation is completed by the addition of epsin and eps15. Invagination proceeds with the formation of the amphiphysin1/2 heterodimer and its addition to the maturing vesicle surface complexes. The final components, dynamin and synaptojanin, are recruited to the budding vesicle by the amphiphysin1/2 heterodimer. Dynamin forms a complete ring around the vesicle neck and completes fission via its PtdIns(4,5)P2 stimulated GTPase activity. After internalization the vesicle is quickly uncoated, in a process believed to be mediated by synaptojanin, and is accompnied by the disassembly of clathrin.
